GSK2297430
Homo sapiens, Probes & Drugs

Targets (14):
- CDK6 (cyclin dependent kinase 6): inhibitor; biochemical pActivity 5.7
- FYN (FYN proto-oncogene, Src family tyrosine kinase): inhibitor; biochemical pActivity 5.94
- MAP2K2 (mitogen-activated protein kinase kinase 2): inhibitor; biochemical pActivity 5.75
- MAPK14 (mitogen-activated protein kinase 14): inhibitor; biochemical pActivity 5.84
- PI4KA (phosphatidylinositol 4-kinase alpha): inhibitor; biochemical pActivity 5.79
- PIK3C2A (phosphatidylinositol-4-phosphate 3-kinase catalytic subunit type 2 alpha): inhibitor; biochemical pActivity 5.61
- PIK3C3 (phosphatidylinositol 3-kinase catalytic subunit type 3): inhibitor; biochemical pActivity 6.63
- PIK3CA (phosphatidylinositol-4,5-bisphosphate 3-kinase catalytic subunit alpha): biochemical pActivity 5.3
- PIK3CB (phosphatidylinositol-4,5-bisphosphate 3-kinase catalytic subunit beta): inhibitor; biochemical pActivity 7.5
- PIK3CD (phosphatidylinositol-4,5-bisphosphate 3-kinase catalytic subunit delta): inhibitor; biochemical pActivity 7.17
- PIM2 (Pim-2 proto-oncogene, serine/threonine kinase): inhibitor; biochemical pActivity 5.78
- PRKDC (protein kinase, DNA-activated, catalytic subunit): inhibitor; biochemical pActivity 5.95
- RIOK2 (RIO kinase 2): inhibitor; biochemical pActivity 5.83
- VDAC3 (voltage dependent anion channel 3): inhibitor; biochemical pActivity 5.74
